Organism: Homo sapiens
Source: miEAA, GO Annotations indirect mature

microRNAs (148):
- hsa-miR-16-5p
- hsa-miR-3689c
- hsa-miR-518e-5p
- hsa-miR-203b-3p
- hsa-miR-4522
- hsa-miR-4639-3p
- hsa-miR-940
- hsa-miR-6888-3p
- hsa-miR-183-3p
- hsa-miR-572
- hsa-miR-7856-5p
- hsa-miR-320a-3p
- hsa-miR-513b-5p
- hsa-miR-6510-3p
- hsa-miR-485-5p
- hsa-miR-6746-5p
- hsa-miR-6742-3p
- hsa-miR-3940-3p
- hsa-miR-6818-5p
- hsa-miR-26b-5p
- hsa-miR-518d-5p
- hsa-miR-517-5p
- hsa-miR-1251-5p
- hsa-miR-374a-3p
- hsa-miR-519a-5p
- hsa-miR-454-3p
- hsa-miR-887-5p
- hsa-miR-6821-3p
- hsa-miR-125a-3p
- hsa-miR-4477b
- hsa-miR-6788-5p
- hsa-miR-661
- hsa-miR-4433a-3p
- hsa-miR-6790-3p
- hsa-miR-6779-5p
- hsa-miR-4768-3p
- hsa-miR-30c-1-3p
- hsa-miR-124-3p
- hsa-miR-3689b-3p
- hsa-miR-3934-5p
- hsa-miR-518f-5p
- hsa-miR-590-3p
- hsa-miR-6780a-5p
- hsa-miR-3689a-3p
- hsa-miR-218-5p
- hsa-miR-3664-5p
- hsa-miR-183-5p
- hsa-miR-24-3p
- hsa-miR-139-3p
- hsa-miR-548ar-3p
- hsa-miR-5705
- hsa-miR-519c-5p
- hsa-miR-767-5p
- hsa-miR-378a-5p
- hsa-miR-522-5p
- hsa-miR-1228-5p
- hsa-miR-186-5p
- hsa-miR-7162-3p
- hsa-miR-3120-5p
- hsa-miR-548az-3p
- hsa-miR-6512-3p
- hsa-miR-6720-5p
- hsa-miR-96-5p
- hsa-miR-6771-5p
- hsa-miR-654-5p
- hsa-miR-933
- hsa-miR-484
- hsa-miR-4649-3p
- hsa-miR-3135b
- hsa-miR-4452
- hsa-miR-6808-5p
- hsa-miR-1827
- hsa-miR-4670-3p
- hsa-miR-30c-2-3p
- hsa-miR-548b-3p
- hsa-miR-593-5p
- hsa-miR-1238-3p
- hsa-miR-122-5p
- hsa-miR-3666
- hsa-miR-4494
- hsa-miR-7854-3p
- hsa-miR-542-3p
- hsa-miR-499b-5p
- hsa-miR-1233-3p
- hsa-miR-1248
- hsa-miR-665
- hsa-miR-3200-5p
- hsa-miR-100-5p
- hsa-miR-764
- hsa-miR-3652
- hsa-miR-361-5p
- hsa-miR-5088-3p
- hsa-miR-508-5p
- hsa-miR-5692a
- hsa-miR-526a-5p
- hsa-miR-519b-5p
- hsa-miR-1247-3p
- hsa-miR-4793-3p
- hsa-miR-1225-3p
- hsa-miR-504-3p
- hsa-miR-7158-3p
- hsa-miR-4430
- hsa-miR-541-3p
- hsa-miR-4635
- hsa-miR-23a-3p
- hsa-miR-106a-3p
- hsa-miR-301a-3p
- hsa-miR-6849-3p
- hsa-miR-4252
- hsa-miR-27a-3p
- hsa-miR-520c-5p
- hsa-miR-15b-5p
- hsa-miR-378a-3p
- hsa-miR-4722-5p
- hsa-miR-1273h-5p
- hsa-miR-129-5p
- hsa-miR-3929
- hsa-miR-30b-3p
- hsa-miR-6776-5p
- hsa-miR-6884-5p
- hsa-miR-92a-3p
- hsa-miR-651-3p
- hsa-miR-766-3p
- hsa-miR-4683
- hsa-miR-670-3p
- hsa-miR-331-3p
- hsa-miR-301b-3p
- hsa-miR-548a-3p
- hsa-let-7b-5p
- hsa-miR-523-5p
- hsa-miR-7703
- hsa-miR-520g-5p
- hsa-miR-548f-3p
- hsa-miR-548e-3p
- hsa-miR-6134
- hsa-miR-4680-5p
- hsa-miR-6893-5p
- hsa-miR-6888-5p
- hsa-miR-425-3p
- hsa-miR-147a
- hsa-miR-4295
- hsa-miR-5197-5p
- hsa-miR-130b-3p
- hsa-miR-1323
- hsa-miR-7160-5p
- hsa-miR-320b
- hsa-miR-130a-3p
- hsa-miR-4478

microRNA set: protection from non-homologous end joining at telomere (GO:0031848)
